# intracellular protein transmembrane transport

Organism: Canis lupus familiaris
Source: Gene Ontology annotations
Aspect: biological process
Evidence codes: IBA biological aspect of ancestor; IEA electronic annotation

The directed movement of proteins in a cell, from one side of a membrane to another by means of some agent such as a transporter or pore.

Genes annotated directly (1):
- C2CD5 (C2 calcium dependent domain containing 5): involved in, IBA; IEA

Further genes annotated to more specific terms (54):
A0A8I3MH63, A0A8I3NZ58, A0A8I3P345, A0A8I3QGS6, A0A8I3RQW3, A0A8I3S5W1, A0A8I3SCM9, DNAJC15, DNAJC19, DNLZ, GRPEL1, HSP90AA1, HSPA5, LOC100855486, LOC102151683, LOC102152446, LOC102155595, LOC119881676, LONP2, PEX1, PEX10, PEX12, PEX13, PEX14, PEX2,
PEX5, PEX5L, PEX6, PEX7, ROMO1, SEC61A1, SEC61A2, SEC61B, SEC61G, SEC62, SEC63, SRP14, SRP54, TIMM17A, TIMM21, TIMM23, TIMM44, TIMM50, TOMM20, TOMM20L, TOMM22, TOMM34, TOMM40, TOMM40L, TOMM7,
TOMM70, TRAM1, TRAM1L1, TRAM2

Identifier: GO:0065002
Synonyms: intracellular membrane translocation of a protein; intracellular protein membrane transport; intracellular protein transport across a membrane
Parent terms: is a intracellular protein transport; is a protein transmembrane transport
Child terms with annotated genes: SRP-dependent cotranslational protein targeting to membrane, translocation (12); protein import into peroxisome matrix, translocation (3); post-translational protein targeting to membrane, translocation (9); protein transmembrane import into intracellular organelle (36)
